# regulation of centromeric sister chromatid cohesion

Organism: Danio rerio
Source: Gene Ontology annotations
Aspect: biological process
Evidence codes: IBA biological aspect of ancestor

Any process that modulates the frequency, rate or extent of sister chromatid cohesion in the centromeric region of a chromosome.

Genes annotated directly (1):
- axin2 (axin 2 (conductin, axil)): involved in, IBA

Identifier: GO:0070602
Synonyms: regulation of sister chromatid cohesion at centromere
Parent terms: is a regulation of sister chromatid cohesion
Regulates: regulates centromeric sister chromatid cohesion
